Organism: Homo sapiens
Source: Enrichr library CellMarker Augmented 2021
Set type: marker genes of a cell type
Resource: http://biocc.hrbmu.edu.cn/CellMarker/

Genes (86):
- ALPP (alkaline phosphatase, placental)
- ANKRD33 (ankyrin repeat domain 33)
- ARMS2 (age-related maculopathy susceptibility 2)
- CEACAMP8 (CEA cell adhesion molecule pseudogene 8)
- CGA (glycoprotein hormones, alpha polypeptide)
- CGB1 (chorionic gonadotropin subunit beta 1)
- CGB3 (chorionic gonadotropin subunit beta 3)
- CGB5 (chorionic gonadotropin subunit beta 5)
- CGB8 (chorionic gonadotropin subunit beta 8)
- CLDN19 (claudin 19)
- COL6A4P1 (collagen type VI alpha 4 pseudogene 1)
- CRH (corticotropin releasing hormone)
- CSH1 (chorionic somatomammotropin hormone 1)
- CSH2 (chorionic somatomammotropin hormone 2)
- CSHL1 (chorionic somatomammotropin hormone like 1)
- CYP11A1 (cytochrome P450 family 11 subfamily A member 1)
- CYP19A1 (cytochrome P450 family 19 subfamily A member 1)
- DDX43P1 (DEAD-box helicase 43 pseudogene 1)
- DLX3 (distal-less homeobox 3)
- DPPA2 (developmental pluripotency associated 2)
- DPRX (divergent-paired related homeobox)
- DSCR4 (Down syndrome critical region 4)
- DUSP9 (dual specificity phosphatase 9)
- ECEL1P2 (endothelin converting enzyme like 1 pseudogene 2)
- ERVV-1 (endogenous retrovirus group V member 1, envelope)
- ERVV-2 (endogenous retrovirus group V member 2, envelope)
- FOXI3 (forkhead box I3)
- GCM1 (GCM transcription factor 1)
- GH2 (growth hormone 2)
- GLDN (gliomedin)
- GNGT1 (G protein subunit gamma transducin 1)
- GPR32 (G protein-coupled receptor 32)
- GPR32P1 (GPR32 pseudogene 1)
- GPR78 (G protein-coupled receptor 78)
- GSTA3 (glutathione S-transferase alpha 3)
- HMGN1P6 (high mobility group nucleosome binding domain 1 pseudogene 6)
- HSD3B1 (hydroxy-delta-5-steroid dehydrogenase, 3 beta- and steroid delta-isomerase 1)
- IGHEP1 (immunoglobulin heavy constant epsilon P1 (pseudogene))
- INHA (inhibin subunit alpha)
- INSL4 (insulin like 4)
- ISM2 (isthmin 2)
- KRTAP26-1 (keratin associated protein 26-1)
- LGALS13 (galectin 13)
- LGALS14 (galectin 14)
- LGALS16 (galectin 16)
- LIN28B (lin-28 RNA binding posttranscriptional regulator B)
- LVRN (laeverin)
- MAGEA11 (MAGE family member A11)
- MAGEA8 (MAGE family member A8)
- MRGPRG (MAS related GPR family member G)
- MRGPRX1 (MAS related GPR family member X1)
- MTNR1B (melatonin receptor 1B)
- NME2P1 (NME2 pseudogene 1)
- OPTC (opticin)
- OR2F1 (olfactory receptor family 2 subfamily F member 1)
- OR52E4 (olfactory receptor family 52 subfamily E member 4)
- OR52E5 (olfactory receptor family 52 subfamily E member 5)
- OR52E7P (olfactory receptor family 52 subfamily E member 7 pseudogene)
- OR52Q1P (olfactory receptor family 52 subfamily Q member 1 pseudogene)
- OR5H5P (olfactory receptor family 5 subfamily H member 5 pseudogene)
- PAGE4 (PAGE family member 4)
- PLAC1 (placenta associated 1)
- PPY2P (pancreatic polypeptide 2, pseudogene)
- PRAMEF22 (PRAME family member 22)
- PSG1 (pregnancy specific beta-1-glycoprotein 1)
- PSG10P (pregnancy specific beta-1-glycoprotein 10, pseudogene)
- PSG11 (pregnancy specific beta-1-glycoprotein 11)
- PSG2 (pregnancy specific beta-1-glycoprotein 2)
- PSG3 (pregnancy specific beta-1-glycoprotein 3)
- PSG4 (pregnancy specific beta-1-glycoprotein 4)
- PSG5 (pregnancy specific beta-1-glycoprotein 5)
- PSG6 (pregnancy specific beta-1-glycoprotein 6)
- PSG7 (pregnancy specific beta-1-glycoprotein 7)
- PSG8 (pregnancy specific beta-1-glycoprotein 8)
- PSG9 (pregnancy specific beta-1-glycoprotein 9)
- PTCHD3P3 (patched domain containing 3 pseudogene 3)
- RNASE11 (ribonuclease A family member 11 (inactive))
- SLC22A11 (solute carrier family 22 member 11)
- SPAM1 (sperm adhesion molecule 1)
- TCHHL1 (trichohyalin like 1)
- TMEM247 (transmembrane protein 247)
- TRIM60 (tripartite motif containing 60)
- TRIML1 (tripartite motif family like 1)
- VN1R21P (vomeronasal 1 receptor 21 pseudogene)
- XAGE2 (X antigen family member 2)
- XAGE3 (X antigen family member 3)

Gene list: Syncytiotrophoblast:Placenta
